# MP_ABNORMAL_RETINA_OUTER_NUCLEAR_LAYER_THICKNESS

Organism: Mus musculus
Source: MSigDB 2026.2.Mm, Mammalian Phenotype Ontology

anomaly in the thickness of the retinal layer that contains the nuclei and cell bodies of rods and cones

Members (134):
- Abca4 (ATP-binding cassette, sub-family A member 4)
- Agpat3 (1-acylglycerol-3-phosphate O-acyltransferase 3)
- Agtpbp1 (ATP/GTP binding protein 1)
- Ahi1 (Abelson helper integration site 1)
- Aipl1 (aryl hydrocarbon receptor-interacting protein-like 1)
- Apoe (apolipoprotein E)
- Arsg (arylsulfatase G)
- Asrgl1 (asparaginase like 1)
- Atoh7 (atonal bHLH transcription factor 7)
- Atp1b2 (ATPase, Na+/K+ transporting, beta 2 polypeptide)
- Atp8a2 (ATPase, aminophospholipid transporter-like, class I, type 8A, member 2)
- Bbs12 (Bardet-Biedl syndrome 12)
- Bbs2 (Bardet-Biedl syndrome 2)
- Bsg (basigin)
- C1qtnf5 (C1q and tumor necrosis factor related protein 5)
- C3ar1 (complement component 3a receptor 1)
- Cabp4 (calcium binding protein 4)
- Cacna1f (calcium channel, voltage-dependent, alpha 1F subunit)
- Ccdc66 (coiled-coil domain containing 66)
- Cd36 (CD36 molecule)
- Cep250 (centrosomal protein 250)
- Cep290 (centrosomal protein 290)
- Cep78 (centrosomal protein 78)
- Cerkl (ceramide kinase-like)
- Cfap418 (cilia and flagella associated protein 418)
- Chm (CHM Rab escort protein)
- Chsy1 (chondroitin sulfate synthase 1)
- Clcn2 (chloride channel, voltage-sensitive 2)
- Clcn7 (chloride channel, voltage-sensitive 7)
- Cln8 (CLN8 transmembrane ER and ERGIC protein)
- Cngb1 (cyclic nucleotide gated channel beta 1)
- Cox14 (cytochrome c oxidase assembly protein 14)
- Crb1 (crumbs family member 1, photoreceptor morphogenesis associated)
- Crx (cone-rod homeobox)
- Ctnna1 (catenin alpha 1)
- Cx3cr1 (C-X3-C motif chemokine receptor 1)
- Cyp4v3 (cytochrome P450, family 4, subfamily v, polypeptide 3)
- Dnajc5 (DnaJ heat shock protein family (Hsp40) member C5)
- E2f1 (E2F transcription factor 1)
- Elovl4 (ELOVL fatty acid elongase 4)
- Epg5 (ectopic P-granules 5 autophagy tethering factor)
- Ercc1 (excision repair cross-complementing rodent repair deficiency, complementation group 1)
- Fam161a (family with sequence similarity 161, member A)
- Fkrp (fukutin related protein)
- Fos (Fos proto-oncogene, AP-1 transcription factor subunit)
- Fscn2 (fascin actin-bundling protein 2)
- Gnat1 (G protein subunit alpha transducin 1)
- Guca1a (guanylate cyclase activator 1a (retina))
- Hkdc1 (hexokinase domain containing 1)
- Hsp90aa1 (heat shock protein 90, alpha (cytosolic), class A member 1)
- Impdh1 (inosine monophosphate dehydrogenase 1)
- Impg2 (interphotoreceptor matrix proteoglycan 2)
- Irf3 (interferon regulatory factor 3)
- Kcnb1 (potassium voltage gated channel, Shab-related subfamily, member 1)
- Kcnv2 (potassium channel, subfamily V, member 2)
- Large1 (LARGE xylosyl- and glucuronyltransferase 1)
- Lgr4 (leucine-rich repeat-containing G protein-coupled receptor 4)
- Lpcat1 (lysophosphatidylcholine acyltransferase 1)
- Lrat (lecithin-retinol acyltransferase (phosphatidylcholine-retinol-O-acyltransferase))
- Lrp5 (low density lipoprotein receptor-related protein 5)
- Mab21l1 (mab-21-like 1)
- Map3k1 (mitogen-activated protein kinase kinase kinase 1)
- Mdm1
- Mef2d (myocyte enhancer factor 2D)
- Mertk (MER proto-oncogene tyrosine kinase)
- Mfrp (membrane frizzled-related protein)
- Mirc35hg (microRNA cluster 35, host gene)
- Msi1 (musashi RNA-binding protein 1)
- Naglu (alpha-N-acetylglucosaminidase (Sanfilippo disease IIIB))
- Ncam1 (neural cell adhesion molecule 1)
- Nmnat1 (nicotinamide nucleotide adenylyltransferase 1)
- Nphp1 (nephronophthisis 1 (juvenile) homolog (human))
- Nphp4 (nephronophthisis 4 (juvenile) homolog (human))
- Nr2e1 (nuclear receptor subfamily 2, group E, member 1)
- Nxnl1 (nucleoredoxin-like 1)
- Oat (ornithine aminotransferase)
- Opa3 (optic atrophy 3)
- Otx2 (orthodenticle homeobox 2)
- Pcare (photoreceptor cilium actin regulator)
- Pcdh15 (protocadherin 15)
- Pde6a (phosphodiesterase 6A, cGMP-specific, rod, alpha)
- Pde6b (phosphodiesterase 6B, cGMP, rod receptor, beta polypeptide)
- Pde6d (phosphodiesterase 6D, cGMP-specific, rod, delta)
- Pfdn5 (prefoldin 5)
- Pnpla2 (patatin-like phospholipase domain containing 2)
- Pomgnt1 (protein O-linked mannose beta 1,2-N-acetylglucosaminyltransferase)
- Pou4f2 (POU domain, class 4, transcription factor 2)
- Ppt1 (palmitoyl-protein thioesterase 1)
- Prcd (photoreceptor disc component)
- Prom1 (prominin 1)
- Prph2 (peripherin 2)
- Ptpn6 (protein tyrosine phosphatase, non-receptor type 6)
- Rab28 (RAB28, member RAS oncogene family)
- Rbp3 (retinol binding protein 3, interstitial)
- Rbp4 (retinol binding protein 4, plasma)
- Rd3 (retinal degeneration 3)
- Rdh13 (retinol dehydrogenase 13 (all-trans and 9-cis))
- Reep6 (receptor accessory protein 6)
- Rho (rhodopsin)
- Rom1 (rod outer segment membrane protein 1)
- Rp1 (retinitis pigmentosa 1 (human))
- Rp1l1 (retinitis pigmentosa 1 homolog like 1)
- Rp2 (retinitis pigmentosa 2 homolog)
- Rpe65 (retinal pigment epithelium 65)
- Rpgr (retinitis pigmentosa GTPase regulator)
- Rpgrip1 (retinitis pigmentosa GTPase regulator interacting protein 1)
- Rras2 (RAS oncogene related 2)
- Rs1 (retinoschisis (X-linked, juvenile) 1 (human))
- Sdccag8 (serologically defined colon cancer antigen 8)
- Sema4a (sema domain, immunoglobulin domain (Ig), transmembrane domain (TM) and short cytoplasmic domain, (semaphorin) 4A)
- Sirt6 (sirtuin 6)
- Slc24a1 (solute carrier family 24 (sodium/potassium/calcium exchanger), member 1)
- Slc4a5 (solute carrier family 4, sodium bicarbonate cotransporter, member 5)
- Slc4a7 (solute carrier family 4, sodium bicarbonate cotransporter, member 7)
- Slc7a14 (solute carrier family 7 (cationic amino acid transporter, y+ system), member 14)
- Sod1 (superoxide dismutase 1, soluble)
- Spata7 (spermatogenesis associated 7)
- Stk38 (serine/threonine kinase 38)
- Syne2 (spectrin repeat containing, nuclear envelope 2)
- Ten1 (TEN1 telomerase capping complex subunit)
- Tlcd3b (TLC domain containing 3B)
- Tmem135 (transmembrane protein 135)
- Tmem138 (transmembrane protein 138)
- Tmem218 (transmembrane protein 218)
- Tspan12 (tetraspanin 12)
- Ttll5 (tubulin tyrosine ligase-like family, member 5)
- Tub (TUB bipartite transcription factor)
- Tubgcp4 (tubulin, gamma complex component 4)
- Tulp1 (TUB like protein 1)
- Ubb (ubiquitin B)
- Uchl3 (ubiquitin carboxyl-terminal esterase L3 (ubiquitin thiolesterase))
- Unc119 (unc-119 lipid binding chaperone)
- Vldlr (very low density lipoprotein receptor)
- Whrn (whirlin)

Exact source: MP:0011997
